# abnormal circulating aspartate transaminase level

Organism: Rattus norvegicus
Source: Rat Genome Database, Mammalian Phenotype annotations

any anomaly in the concentration in the blood of the enzyme which catalyzes the reversible transfer of an amine group from l-glutamic acid to oxaloacetic acid, forming alpha-ketoglutaric acid and l-aspartic acid

Genes whose perturbation gives this phenotype (1):
- Lrrk2 (leucine-rich repeat kinase 2): PMID:23799078

Further genes annotated to more specific terms (6):
Gla, Dpp4, Lepr, Ahr, Rarres2, Lamp2

Identifier: MP:0000203
Synonyms: abnormal circulating AAT level; abnormal circulating ASAT level; abnormal circulating serum glutamic oxaloacetic transaminase level; abnormal circulating SGOT level
Parent terms: is a abnormal circulating enzyme level
Child terms with annotated genes: increased circulating aspartate transaminase level (4); decreased circulating aspartate transaminase level (3)
